O-sinapoyltransferase activity
Arabidopsis thaliana, Gene Ontology annotations

Catalysis of the transfer of a sinapoyl group to an oxygen atom on the acceptor molecule.

Identifier: GO:0016753
Parent terms: is a sinapoyltransferase activity
Child terms with annotated genes: sinapoylglucose-malate O-sinapoyltransferase activity (1); sinapoylglucose-sinapoylglucose O-sinapoyltransferase activity (3); sinapoylglucose-choline O-sinapoyltransferase activity (1)
Aspect: molecular function
Evidence codes: IEA electronic annotation

Genes annotated directly: enables, IEA (19):
scpl10, SCPL13, scpl16, scpl6, scpl3, scpl18, SCPL11, scpl14, SCPL15, scpl17, SCPL12, scpl2, SCPL19, scpl4, SNG1, scpl1, SCPL9, scpl5, SCPL7
